abnormal uterine spiral artery morphology
Rattus norvegicus, Rat Genome Database, Mammalian Phenotype annotations

any structural anomaly of the corkscrew-like arteries in premenstrual or progestational endometrium; uterine spiral arteries play a vital role in supplying nutrients to the placenta and fetus, and are thus remodeled into highly dilated inelastic vessels by the action of invading trophoblast (physiological change)

Identifier: MP:0012726
Synonyms: abnormal coiled artery of the uterus; abnormal decidual spiral artery morphology; abnormal endometrial spiral artery morphology; abnormal maternal spiral artery morphology
Parent terms: is a abnormal maternal decidual layer morphology

Genes whose perturbation gives this phenotype (1):
- Il15 (interleukin 15): PMID:28395334
